Organism: Homo sapiens
Source: Harmonizome dataset PID Pathways
Set type: pathway
Association: protein-pathway associations from curated pathways
Measurement: association by literature curation

Genes (8):
GNA12, GNAI1, GNAI2, GNAI3, GNAO1, GNAZ, RHOA, S1PR5

Gene list: S1P5 pathway
Link: http://public.ndexbio.org/#/network/845321c3-6195-11e5-8ac5-06603eb7f303
